NCBP1
Homo sapiens, miEAA, NPInter mature

microRNAs (31):
hsa-miR-548i, hsa-miR-374b-3p, hsa-miR-1258, hsa-miR-3127-5p, hsa-miR-3190-5p, hsa-miR-1236-3p, hsa-miR-548w, hsa-miR-548a-5p, hsa-miR-548h-5p, hsa-miR-548b-3p, hsa-miR-548n, hsa-miR-548c-3p, hsa-miR-374a-3p, hsa-miR-548j-5p, hsa-miR-200b-3p, hsa-miR-877-3p, hsa-miR-412-3p, hsa-miR-608, hsa-miR-559, hsa-miR-23b-3p, hsa-miR-762, hsa-miR-1245a, hsa-miR-363-3p, hsa-miR-323a-3p, hsa-miR-1266-5p,
hsa-miR-3074-3p, hsa-miR-23c, hsa-miR-3148, hsa-miR-23a-3p, hsa-miR-548d-3p, hsa-miR-130a-3p
